Organism: Homo sapiens
Source: Harmonizome dataset PFOCR Pathway Figure Associations 2023
Set type: pathway

Genes (8):
BOK, HES1, HES3, HES5, HEY1, HEY2, MSC, TLE1

Gene set: PMC2287275__F2
Mesenchymal stem cell dysfunction in HGPS (Pathway Figure Optical Character Recognition, )
Study: PMC2287275
Link: https://pfocr.wikipathways.org/figures/PMC2287275__F2.html
